# Depression, Postpartum

Organism: Homo sapiens
Source: DisGeNET, curated associations
Class: Mental or Behavioral Dysfunction

Associated genes (7):
- SLC6A4 (solute carrier family 6 member 4): score 0.34; PSYGENET; 5 papers
- HP1BP3 (heterochromatin protein 1 binding protein 3): score 0.32; PSYGENET; 1 papers
- TTC9B (tetratricopeptide repeat domain 9B): score 0.32; PSYGENET; 1 papers
- HTR1A (5-hydroxytryptamine receptor 1A): score 0.31; PSYGENET; 1 papers
- MTHFR (methylenetetrahydrofolate reductase): score 0.30; PSYGENET; 1 papers
- OPRM1 (opioid receptor mu 1): score 0.30; PSYGENET; 1 papers
- PER2 (period circadian regulator 2): score 0.30; PSYGENET; 2 papers

UMLS: C0221074
